Gene set: chka
Organism: Homo sapiens
Source: Harmonizome dataset GeneRIF Biological Term Annotations
Set type: biological term
Association: gene-biological term associations from literature-supported statements describing functions of genes
Measurement: association by literature curation
choline kinase alpha. The major pathway for the biosynthesis of phosphatidylcholine occurs via the CDP-choline pathway. The protein encoded by this gene is the initial enzyme in the sequence and may play a regulatory role. The encoded protein also catalyzes the phosphorylation of ethanolamine. Two transcript variants encoding different isoforms have been found for this gene. [provided by RefSeq, Jul 2008] (NCBI Entrez Gene Database, 1119)

Genes (2):
- CHKA (choline kinase alpha)
- HIF1A (hypoxia inducible factor 1 subunit alpha)
